Gene set: Methemoglobinemia
Species: Homo sapiens
Database: Harmonizome dataset CTD Gene-Disease Associations
Link: http://ctdbase.org/detail.go?type=disease&acc=MESH:D008708
Set type: disease
Association: gene-disease associations by manual literature curation
Measurement: association by literature curation

Genes (21):
HBA1, HBB, CYB5R3, CYP1A2, IFNG, TNF, MPO, CAT, IL1B, NOS2, IL6, CYP1A1, RELA, FTL, SLC22A2, CYP2E1, CYP3A4, MMP9, CXCL8, IL2, FASLG
